Gene list: Zinc
Species: Homo sapiens
Database: Enrichr library PhenGenI Association 2021
Set type: genes mapped to variants associated with a trait
Resource: https://www.ncbi.nlm.nih.gov/gap/phegeni

Genes (19):
- AGMO (alkylglycerol monooxygenase)
- ARL6IP1P3 (ARF like GTPase 6 interacting protein 1 pseudogene 3)
- C4orf50 (chromosome 4 open reading frame 50)
- CA1 (carbonic anhydrase 1)
- CHURC1-FNTB (CHURC1-FNTB readthrough)
- FLRT2 (fibronectin leucine rich transmembrane protein 2)
- FNTB (farnesyltransferase, CAAX box, subunit beta)
- GALC (galactosylceramidase)
- GALNT13 (polypeptide N-acetylgalactosaminyltransferase 13)
- KC6 (keratoconus gene 6)
- MAX (MYC associated transcriptional regulator X)
- MEOX2 (mesenchyme homeobox 2)
- MIR4300 (microRNA 4300)
- NBDY (negative regulator of P-body association)
- NPM1P1 (nucleophosmin 1 pseudogene 1)
- PPCDC (phosphopantothenoylcysteine decarboxylase)
- RCC2P5 (regulator of chromosome condensation 2 pseudogene 5)
- RPL18AP8 (ribosomal protein L18a pseudogene 8)
- RPRM (reprimo, TP53 dependent G2 arrest mediator homolog)
